# PRDM12 (PR/SET domain 12)

Organism: Homo sapiens
Source: ChEA3 tissue library, lung
Content: genes co-expressed with the factor in samples of this tissue

Co-expressed genes (300):
RP11-304C16.3, RP11-93O14.1, RP11-275I14.2, EEF1B2P5, RP3-452M16.1, RP11-224O19.5, ARL5AP4, RP11-478C6.4, TUBAP4, RP11-8P13.1, CTD-2224J9.4, BPIFA3, EDDM3DP, HMGN2P9, HNRNPA1P56, PKMP4, PABPN1L, RP4-533D7.3, OR6M1, TMSB10P2, C12orf71, RP11-736I10.2, SPDYE17, YWHAZP7, CTB-2L9.1,
CYP2AB1P, CTD-3131K8.1, ARMH3, RP11-289K10.1, ACTR3P2, AC069063.2, EQTN, RPL21P38, RP11-466F5.4, PTGES3P3, AF224669.3, F8A2, MMP21, RP11-57G10.1, RPS27P25, ATP8A2P3, RP11-480N24.4, RP1-181J22.1, CTA-313A17.3, RP3-323K23.3, NTAN1P2, AC007563.4, CTC-360J11.4, RPS15AP5, SHLD2P2,
RP11-85G20.1, YWHAEP5, RP11-283C24.2, RP11-613H2.2, AC008065.1, SFT2D3, RPL10P14, RP11-175B9.2, CH17-264B6.4, RP5-1174J21.2, RP11-152C15.1, AP001052.1, FRG2C, PRAMENP, RP1-152L7.9, RP11-343H5.4, HMGN2P4, HNRNPKP1, AC104451.2, MON1A, RPL21P24, RP11-269M20.1, RPS4XP11, LRRC37A7P, POU3F1,
AC104389.32, KRT17P4, HLA-DRB2, OR7A17, RP11-734E19.1, ZNF17, RP11-120J4.1, RPL21P110, RP11-407P2.1, AL022397.1, ADAMTS13, PPP1R3E, RPL9P3, RP11-536P16.5, GAPDHP23, SPDYE3, RP11-129B9.1, PELI3, RPL9P25, CLIC1P1, UNC93B6, PPP1R2B, CCDC74BP1, MT1H, MTMR14,
AC004980.9, CFAP95, NEUROG3, DYNLL1P3, G6PC1, RP5-882O7.4, CTD-2349B8.1, RP1-22N22.1, MCRS1, RP11-192C21.1, C9orf153, AC017079.4, SOX1, RP11-451M19.2, MORF4L1P1, HLA-U, TGFBR3L, KCNIP3, NOL3, CDK4P1, SC22CB-1E7.1, KRTAP5-3, PMS2P5, ALDOAP1, GPD2,
SPHKAP, CTD-3236F5.1, GAPDHP31, AC104634.3, FTLP5, LA16C-17H1.3, SNTG2, CTB-159G17.3, CELA2A, RP11-529H20.3, GAPDHP74, RP11-266L9.4, RP11-193E15.4, UBTFL3, LYL1, HNRNPKP4, RP11-302F12.1, AP000687.1, RP11-9D8.1, RP11-114H23.3, EEF1DP1, RP11-597D13.7, NPB, AC007679.1, RP11-481E4.1,
RP11-365F18.1, ISL1, NKX2-2, RP11-516A11.1, SUPT20HL1, KRT26, RP11-73B8.1, RP11-140L24.3, RP11-415K20.1, RP11-136I14.3, PMS2P9, MESP2, CLK4, GRP, RPL21P44, HMGN2P17, TRAV39, RPL21P18, RP3-340B19.2, KRT8P24, AC092155.1, RP11-85G20.2, NANOGNB, NUDC, TUBA5P,
RPL39P5, YWHAZP2, IRGM, RP11-144L1.8, ZNF260, GAPDHP25, CTD-2313J17.3, TCEAL2, RPL23AP37, EEF1A1P2, PMS2P3, P2RX3, CTD-2301A4.3, GAPDHP1, RP11-216N14.7, GAPDHP38, LDHAP3, LDHAP5, RP11-234B24.6, HNRNPA1P21, AC002075.4, GPR132, RP11-30K9.1, RP11-762H8.2, NDUFA9,
MFSD6, RP11-777J24.1, FTLP14, RP11-307E17.11, C3orf85, RP11-500M8.7, TRGJP2, GAPDHP71, TRGV10, RP5-1056L3.3, PGLYRP2, RPL13AP7, TAS2R4, RP11-941H19.1, ARHGAP42P4, RASAL1, RP3-393E18.1, CHMP6, GAPDHP29, RPS18P12, RP11-302B13.5, RWDD1, ARL14EP, DEPDC4, RP11-267J23.1,
ADCYAP1, RP11-209M4.1, IQCF3, RP11-734J24.1, VENTXP4, AC006386.1, AC012005.1, AC093826.1, PSMD10P2, SYCP2L, DCK, RP11-112N19.2, AL691477.1, ILDR2, CTD-2192J16.15, GVQW1, C5orf22, H3P36, HDDC3, MROH2A, RP11-778D9.4, LINC03052, EIF5P1, PGK1P2, EEF1GP1,
SPDYE2B, LIM2, NRBF2P4, GSTM3P1, SCN11A, SCFD2, OR1AB1P, RP11-411B6.6, RP11-244E17.1, ACO2, STMN1, FTLP2, SLC25A41, RP4-539M6.19, PCOLCE2, PAM16, TRIM63, PPP1R7, RP11-346C16.4, RP11-51O6.1, LZTR1, TBL1X, RP11-389O22.4, JMJD4, CH17-12M21.1,
FIZ1, F8A3, NOL4, GDF9, ELAVL4, CLEC17A, RPL21P28, PYGM, YBX1P2, UBQLN1, CTC-484M2.1, FTH1P1, RP11-69L16.5, ELAVL1, GPR6, CTD-2014B16.2, CBFB, VBP1, FAM9B, NINJ1, AC079395.1, LDHAP7, GDPD1, SYN2, XXBAC-BPG116M5.17
